# Genome-wide CRISPR screen reveals host genes that regulate SARS-CoV-2 infection

Organism: Homo sapiens
Source: Enrichr library COVID-19 Related Gene Sets 2021
Set type: gene sets from coronavirus studies: infection signatures, host interactors and screen hits
Resource: https://maayanlab.cloud/covid19/

Genes (27):
ACE2, ACVR1B, ARID1A, ATRX, CABIN1, CTSL, DOLK, DPF2, DYRK1A, HIRA, JMJD6, KDM6A, PCBD1, PHF6, PHIP, PIAS1, PIAS2, RAD54L2, SH3YL1, SIAH1, SMAD3, SMAD4, SMARCA4, SMARCA5, SMARCE1,
TMX3, UBXN7
